GeneRIF Biological Term Annotations
Organism: Homo sapiens
Source: Harmonizome
Statements describing functions of genes distilled from biomedical publications

## cer
Genes: CP, HP, SMPD1, TF, UGCG

## iie
Genes: COG7, GSTP1

## microduplication
Genes: DUP22Q11.2, MECP2, NF1, PRRT2, SHH, VIPR2

## pp1201
Genes: FAS, TMBIM1

## fcgr
Genes: FCGR2B, FCRLB

## bloodvessel
Genes: HMOX1, SERPINF1

## robo
Genes: ROBO1, ROBO4

## levator
Genes: ESR1, ESR2, FOXL2, NOTCH1

## photosensitizing
Genes: ABCG2, IL20

## pretibial
Genes: COL7A1, CTLA4

## tramadol
Genes: ABCB1, CYP2D6, CYP3A4

## p12a
Genes: DIO2, PPARG

## p00017
Genes: DDC, POLG

## pleura
The delicate serous membrane that lines each half of the thorax of mammals and is folded back over the surface of the lung of the same side. (BRENDA Tissue and Enzyme Source Ontology, BTO_0001791)
Genes: CACNA1H, KRAS, MSLN

## p21b
Genes: CDKN1A

## mir320c
Genes: MIR193B, MIR199A1, MIR199A2, MIR320C1, SMARCC1

## meibomian
Genes: LACRT, PPARG, S100A8, S100A9, SLC27A4, VIP

## cmp
Genes: CMPK1, CSN3, PDGFA, PPCS, VEGFA

## dr5b
Genes: TNFRSF10B, TNFSF10

## mcardle
Genes: ACE, CPT1B, NFE2L2, PYGM

## stud
Genes: DDX6, F5, VEGFA

## ppp3ca
protein phosphatase 3, catalytic subunit, alpha isozyme.  (NCBI Entrez Gene Database, 5530)
Genes: MARK4, PPP3CA, PPP3CB, PPP3R1, PPP3R2

## mek6e
Genes: HSPB1, MAP2K6, MAPK14

## activatable
Genes: CPB2, KIT, KITLG, SERPINF2

## mek6
Genes: MAP2K6, MAP3K5

## p55pik
Genes: MZF1, PIK3R3

## ps6k
Genes: EIF4E, MTOR, RPS6KB1

## tomatidine
A 3beta-hydroxy steroid resulting from the substitution of the 3beta-hydrogen of tomatidane by a hydroxy group. (Chemical Entities of Biological Interest Ontology, CHEBI_9629)
Genes: MMP2, MMP9

## desmosterol
A cholestanoid that is cholesta-5,24-diene substituted by a beta-hydroxy group at position 3. It is an intermediate metabolite obtained during the synthesis of cholesterol. (Chemical Entities of Biological Interest Ontology, CHEBI_17737)
Genes: APP, DHCR24

## girdin
Genes: AKT1, CCDC88A, CCDC88B, DNM2, INS

